ZIK1 (zinc finger protein interacting with K protein 1)
Homo sapiens, ChEA3 tissue library, osteoblast

Content: genes co-expressed with the factor in samples of this tissue

Co-expressed genes (300):
ZNF35 PGBD1 ZNF256 XPO5 PUS7 HSF2 ZNF207 ZNF473 DHX15 ZNF551 GID8 ZNF530 GTF3C4 ZNF749 GTF3C2 G3BP1 CHUK MTA2 NUP153 KIF2A TADA1 PRMT3 MTF2 CTDSPL2 WRN
URB2 HSPA8 PPP1R8 CEP85 PPP4R1 RANBP6 PSMD1 POLR2B DHX9 NUP160 ABCE1 ARMC1 LANCL2 POLR1B ZNF649 GNL3 NUP133 AFG3L2 VCP MAPK8IP1 DDX31 ZNF670 UBR7 DCAF12 EIF4ENIF1
NUP98 POLR1F MIER3 RNF138 HNRNPK FASTKD2 PHF6 MAPK8 PDIK1L HMGN4 EIF2S1 ZNF92 HSP90AB1 CDC23 FAM199X GEMIN5 ZNF184 IPO11 OBI1 OSBPL11 ZNF614 TATDN2 CNOT6 NUCKS1 SHLD3
PDS5B COIL NOL11 YTHDF2 CEP97 WAPL ERLEC1P1 NUP205 ZNF48 YOD1 IPO5 PPP6C U2SURP RRN3 DOLPP1 UBQLN1 BARD1 ANAPC1 DDX20 XPO4 AHCTF1 GLMN NKRF ATL2 CPSF6
CRY1 STK26 KANSL2 TOPBP1 PSMD11 CCNJ ZBTB42 FANCM NUP188 NIPAL1 PLAA FASTKD3 CCDC85C IPO5P1 KDM6A ZNF799 ZBTB9 NAF1 CTNNAL1 SPRTN REPS1 API5 NAA15 GPC2 BTBD3
INTS14 CAMK2G CCDC134 ZW10 ARPP19 SENP1 EIF4G2 ARHGAP19 GCFC2 QTRT2 RRP1B AQR MED17 DHX33 GLCE PSME4 NAA25 DHX36 NONO DDX52 ABCF2 CRKL HSD11B2 CASP8AP2 ZNF77
SOX15 NCBP1 FANCB RFC1 DDX10 PRPF40A CBFB KDM1A MCMBP C3orf38 ZBTB39 EPOP RP11-315D16.2 CDK17 ZNF833P KDM4D EDRF1 CAMSAP1 KREMEN2 FUBP1 HNRNPR CTNNA1 CHD7 ATXN10 VRK2
CAPRIN1 UTP15 PPP4R2 TDP1 ZGRF1 DHX57 XRCC5 RBM12 DCP2 SHQ1 EXOSC9 NRIP1 PLEKHF2 CIAPIN1 DDX21 TUBB NOLC1 WDR82 AC092835.2 BRIP1 LSG1 ZNF488 AAGAB ZNF778 PRKDC
KPNB1 SMARCD1 ZNF678 ZNF45 CCNT1 OTUD6B LBR CCDC117 CDC5L CEP72 RIF1 ARMCX5 CAND1 CALM2 POLR1E NDC1 CDC42 CCT6A ZNF254 NUP107 SNX4 PCGF6 ZNF887P ACER3 FBXO28
STARD7 DHX8 DDN BEND3 PPP2CA GABRQ WDR3 ANXA7 MATR3 ZUP1 GFI1 NARS2 KLHL18 CNOT9 BCLAF1 ATRIP EXO5 RAD23B MIS12 SASS6 FAM168B SYNJ2 LARS2 ZNF304 ARL6IP1
OTULIN KPNA1 HACD3 DNA2 MRM2 ZBTB18 PALD1 USP1 SMG1P2 ZNF853 CLASP2 HSPA14 MTREX ALKBH3 MCTS2 LIN54 NOC3L DSCC1 PDSS1 CKAP5 NPAT SLC35F4 CTPS2 PARG CH507-9B2.5
DIMT1 ZNF180 SLC22A16 RAF1 USP14 ADAM11 GNL2 IGFBPL1 SLC25A17 ZKSCAN4 SFMBT1 NPLOC4 ZNF629 SETMAR TUBA1C MARS2 SHLD2 LRPPRC RP13-685P2.7 TATDN2P2 RP11-15H20.8 TAF5L OXNAD1 KYAT3 ASNSD1
